Organism: Bos taurus
Source: Gene Ontology annotations
Aspect: molecular function
Evidence codes: IEA electronic annotation

Genes annotated directly (1):
- LDHD: enables, IEA

GO term: D-lactate dehydrogenase (FAD) activity
Catalysis of the reaction: (R)-lactate + FAD + H+ = FADH2 + pyruvate.
Identifier: GO:0140170
Parent terms: is a D-lactate dehydrogenase activity
